Organism: Caenorhabditis elegans
Source: WormBase anatomy annotations

Genes expressed here (19):
- lin-31 (Protein lin-31): WBPaper00003078
- eor-2 (EOR-2): WBPaper00005344
- ceh-20 (Homeobox protein ceh-20): WBPaper00025016
- sel-2 (Putative neurobeachin homolog): uncertain, WBPaper00005281
- lin-14 (Protein lin-14): WBPaper00001137; WBPaper00001468
- ect-2 (Protein ECT2): WBPaper00026774
- sur-2 (Mediator of RNA polymerase II transcription subunit 23): WBPaper00002286
- cki-1 (Cyclin-dependent kinase inhibitor 1): WBPaper00029059
- ddb-1 (DNA damage-binding protein 1): WBPaper00028868
- lin-17 (Frizzled-4): WBPaper00002543; WBPaper00045644
- eps-8 (SAM domain-containing protein;SH3 domain-containing protein): WBPaper00027626
- mab-5 (Homeobox protein mab-5): WBPaper00001798
- bar-1 (Beta-catenin/armadillo-related protein 1): WBPaper00045644
- sur-5 (Acetoacetyl-CoA synthetase): uncertain, WBPaper00003142
- ref-2 (Zinc finger transcription factor ref-2): WBPaper00005355
- eor-1 (C2H2-type domain-containing protein;Zinc finger protein): WBPaper00005344
- mig-5 (Segment polarity protein dishevelled homolog mig-5): WBPaper00028396
- nhr-25 (Nuclear hormone receptor family member nhr-25): WBPaper00024419
- lin-12 (lin-12/Notch intracellular domain): WBPaper00041920

Structure: P11.p
descendent cell of P11, posterior
Identifier: WBbt:0006899
Parent terms: is a post-embryonic cell
